Gene list: GOBP_T_CELL_TOLERANCE_INDUCTION
Species: Homo sapiens
Database: MSigDB 2026.2.Hs, GO biological process
Description: T cell tolerance induction
Exact source: GO:0002517

Members (14):
- HLA-G (major histocompatibility complex, class I, G)
- FOXP3 (forkhead box P3)
- IL2RA (interleukin 2 receptor subunit alpha)
- NR5A2 (nuclear receptor subfamily 5 group A member 2)
- CLC (Charcot-Leyden crystal galectin)
- TGFBR2 (transforming growth factor beta receptor 2)
- LILRB2 (leukocyte immunoglobulin like receptor B2)
- LILRB4 (leukocyte immunoglobulin like receptor B4)
- BTLA (B and T lymphocyte associated)
- AIRE (autoimmune regulator)
- TNFRSF14 (TNF receptor superfamily member 14)
- PHLPP1 (PH domain and leucine rich repeat protein phosphatase 1)
- ICOS (inducible T cell costimulator)
- HLA-B (major histocompatibility complex, class I, B)
